Organism: Homo sapiens
Source: Enrichr library PFOCR Pathways 2023
Set type: genes read from a pathway figure of a published paper
Resource: https://pfocr.wikipathways.org/

Genes (10):
TRA SMAD4 SMAD3 SMAD2 SMAD1 TGFB1 SMAD5 IBSP BMP2 BMP5

Gene list: PMC7048211 F4
Study: PMC7048211
